Disease: vacuolar Neuromyopathy
Species: Homo sapiens
Database: GenCC gene-disease validity submissions
Identifier: MONDO:0011155

Genes (1):
- PLIN4 (perilipin 4): moderate (autosomal dominant, Ambry Genetics); supportive (autosomal dominant, Orphanet) PMID:35499779
